# MAP3K11

Organism: Homo sapiens
Source: Harmonizome dataset KEA Substrates of Kinases
Set type: kinase
Association: substrate-kinase associations from low-throughput or high-throughput phosphoproteomics data
Measurement: association by data aggregation

mitogen-activated protein kinase kinase kinase 11. The protein encoded by this gene is a member of the serine/threonine kinase family. This kinase contains a SH3 domain and a leucine zipper-basic motif. This kinase preferentially activates MAPK8/JNK kinase, and functions as a positive regulator of JNK signaling pathway. This kinase can directly phosphorylate, and activates IkappaB kinase alpha and beta, and is found to be involved in the transcription activity of NF-kappaB mediated by Rho family GTPases and CDC42. [provided by RefSeq, Jul 2008] (NCBI Entrez Gene Database, 4296)

Genes (5):
- MAP3K11 (mitogen-activated protein kinase kinase kinase 11)
- PIN1 (peptidylprolyl cis/trans isomerase, NIMA-interacting 1)
- MAP2K3 (mitogen-activated protein kinase kinase 3)
- MAP2K4 (mitogen-activated protein kinase kinase 4)
- MAPK8IP1 (mitogen-activated protein kinase 8 interacting protein 1)

Link: http://www.ncbi.nlm.nih.gov/gene/4296
